Organism: Danio rerio
Source: Gene Ontology annotations
Aspect: molecular function
Evidence codes: IEA electronic annotation

Genes annotated directly (1):
- fasn (fatty acid synthase): enables, IEA

GO term: [acyl-carrier-protein] S-acetyltransferase activity
Catalysis of the reaction: acetyl-CoA + [acyl-carrier protein] = CoA + acetyl-[acyl-carrier protein].
Identifier: GO:0004313
Synonyms: [acyl-carrier protein] S-acetyltransferase activity; ACP S-acetyltransferase activity
Parent terms: is a S-acetyltransferase activity
